autosomal recessive spinocerebellar ataxia 26
Drosophila melanogaster, Alliance of Genome Resources disease annotations

An autosomal recessive cerebellar ataxia that has material basis in compound heterozygous mutation in the XRCC1 gene on chromosome 19q13.

Identifier: DOID:0080260
Synonyms: SCAR26
Parent terms: is a autosomal recessive cerebellar ataxia
Evidence codes: IEA electronic annotation

Associated genes (1):
- XRCC1 (XRCC1): implicated via orthology, IEA based on XRCC1 (Hsa)
